Organism: Sus scrofa
Source: Gene Ontology annotations
Aspect: molecular function
Evidence codes: IBA biological aspect of ancestor; IEA electronic annotation

Genes annotated directly (2):
- FBLL1 (fibrillarin like rRNA 2'-O-methyltransferase 1): enables, IBA
- FBL (fibrillarin): enables, IBA; IEA

GO term: histone H2AQ104 methyltransferase activity
Catalysis of the reaction: L-glutamine(104)-[histone H2A] + S-adenosyl-L-methionine = N(5)-methyl-L-glutamine(104)-[histone H2A] + S-adenosyl-L-homocysteine + H+. Note that this corresponds to Q105 in yeast.
Identifier: GO:1990259
Synonyms: histone glutamine methylase activity; histone glutamine methyltransferase activity; histone-glutamine methyltransferase activity; histone-glutamine N-methyltransferase activity
Parent terms: is a protein-glutamine N-methyltransferase activity; is a histone H2A methyltransferase activity
